GO term: positive regulation of autophagosome size
Species: Rattus norvegicus
Database: Gene Ontology annotations
Description: Any process that increases autophagosome size.
Identifier: GO:0045772
Synonyms: positive regulation of autophagic vacuole size; up regulation of autophagic vacuole size; up-regulation of autophagic vacuole size; upregulation of autophagic vacuole size
Parent terms: is a regulation of autophagosome size
Aspect: biological process
Evidence codes: IMP mutant phenotype

Genes annotated directly (1):
- Elavl1 (ELAV like RNA binding protein 1): involved in, IMP PMID:33372336
